Organism: Sus scrofa
Source: Gene Ontology annotations
Aspect: biological process
Evidence codes: IBA biological aspect of ancestor; IEA electronic annotation

Genes annotated directly (1):
- BPI (bactericidal permeability increasing protein): involved in, IBA

Genes annotated directly: involved in, IEA (5):
- VSIG4 (V-set and immunoglobulin domain containing 4)
- CD200 (CD200 molecule)
- FAM76B (family with sequence similarity 76 member B)
- LOC100517427
- NR1H3 (nuclear receptor subfamily 1 group H member 3)

Further genes annotated to more specific terms (3):
- TAFA3 (TAFA chemokine like family member 3)
- CST7 (cystatin F)
- NR1D1 (nuclear receptor subfamily 1 group D member 1)

GO term: negative regulation of macrophage activation
Any process that stops, prevents, or reduces the frequency, rate or extent of macrophage activation.
Identifier: GO:0043031
Synonyms: down regulation of macrophage activation; down-regulation of macrophage activation; downregulation of macrophage activation; negative regulation of macrophage polarization
Parent terms: is a negative regulation of leukocyte activation; is a regulation of macrophage activation
Regulates: negatively regulates macrophage activation
Child terms with annotated genes: negative regulation of microglial cell activation (3)
